Relations of Homo sapiens PHACTR4 in curated interaction databases, through Pathway Commons

PHACTR4 interacts with ACTB (BioGRID/HPRD) [PMID 15107502, 34079125, 35271311]; ACTC1 (BioGRID) [PMID 30890647]; ACTG1 (BioGRID) [PMID 35271311]; AFDN (BioGRID) [PMID 34079125]; APP (BioGRID) [PMID 21832049]; ARF6 (BioGRID) [PMID 34079125, 35844135]; ARHGAP12 (BioGRID) [PMID 33961781]; ARL13B (BioGRID) [PMID 35844135]; ARL14 (BioGRID) [PMID 35844135]; ARL15 (BioGRID) [PMID 35844135]; ARL4C (BioGRID) [PMID 35844135]; BAG2 (BioGRID) [PMID 33961781]; BCL7A (IntAct/BioGRID) [PMID 28514442, 33961781]; BCL7C (IntAct/BioGRID) [PMID 28514442, 33961781]; C11orf52 (BioGRID) [PMID 34079125]; CALM1 (BioGRID) [PMID 15840729]; CALM2 (BioGRID) [PMID 15840729]; CALM3 (BioGRID) [PMID 15840729]; CAV1 (BioGRID) [PMID 34079125]; CCDC6 (BioGRID) [PMID 32062451]; CDC42 (BioGRID) [PMID 31871319]; CDH1 (BioGRID) [PMID 25468996]; CFTR (IntAct) [PMID 36012204]; CLDN4 (BioGRID) [PMID 36237976]; CRK (IntAct/BioGRID) [PMID 31980649].
PHACTR4 interacts with CTNNA1 (BioGRID) [PMID 34079125, 37381005]; CXADR (BioGRID) [PMID 34079125]; DNAJC5 (BioGRID) [PMID 33957083]; DYNC1LI2 (BioGRID) [PMID 28718761]; EBAG9 (BioGRID) [PMID 34079125]; ELAVL1 (BioGRID) [PMID 19322201]; EPB41L4A (BioGRID) [PMID 34079125]; EPHB2 (IntAct/BioGRID) [PMID 35384245]; EZR (IntAct/BioGRID) [PMID 29568061, 34079125]; FGFR1 (IntAct/BioGRID) [PMID 35384245]; FGFR4 (IntAct/BioGRID) [PMID 35384245]; FLOT1 (BioGRID) [PMID 34079125]; GAPDHS (IntAct/BioGRID) [PMID 28514442, 33961781]; GJA1 (BioGRID) [PMID 34079125]; GRB2 (BioGRID) [PMID 21988832]; HIF1AN (IntAct/BioGRID) [PMID 26972000]; HNRNPCL2 (IntAct/BioGRID) [PMID 30021884]; HRAS (BioGRID) [PMID 30442766, 30639242]; HSPA12A (BioGRID) [PMID 33961781]; HSPA1A (BioGRID) [PMID 33961781]; HSPA1B (BioGRID) [PMID 33961781]; HSPA2 (BioGRID) [PMID 33961781]; HSPA7 (BioGRID) [PMID 33961781]; IFIT1 (IntAct/BioGRID) [PMID 28514442, 33961781]; IFIT2 (IntAct/BioGRID) [PMID 28514442, 33961781].
PHACTR4 interacts with IFIT3 (IntAct/BioGRID) [PMID 28514442, 33961781]; IGF1R (IntAct/BioGRID) [PMID 35384245]; KCNK3 (IntAct) [PMID 36012204]; KRAS (BioGRID) [PMID 30442766, 30639242, 34079125]; LAMP1 (IntAct/BioGRID) [PMID 29568061, 34079125]; LAMTOR1 (BioGRID) [PMID 34079125]; LCK (BioGRID) [PMID 34079125]; LLGL2 (IntAct/BioGRID) [PMID 26496610]; LYN (BioGRID) [PMID 34079125]; MARCKS (BioGRID) [PMID 34079125]; NPHP1 (IntAct/BioGRID) [PMID 26638075]; NRAS (BioGRID) [PMID 30442766, 30639242]; OCLN (BioGRID) [PMID 34079125]; PARD3 (BioGRID) [PMID 34079125]; PCM1 (BioGRID) [PMID 32062451]; PKHD1 (BioGRID) [PMID 34079125]; PKM (IntAct) [PMID 24606918]; PPP1CA (IntAct/BioGRID/HPRD) [PMID 15107502, 26186194, 28514442, 33961781]; PPP1CC (IntAct/BioGRID) [PMID 23080069, 26186194, 28514442, 33961781]; PTPRA (BioGRID) [PMID 32062451]; RAB11A (BioGRID) [PMID 34079125]; RAB25 (BioGRID) [PMID 37232246]; RAB35 (BioGRID) [PMID 34079125]; RAB5A (BioGRID) [PMID 34079125]; RAB9B (IntAct/BioGRID) [PMID 26186194, 28514442, 33961781].
PHACTR4 interacts with RAC1 (BioGRID) [PMID 31871319]; RAC2 (BioGRID) [PMID 31871319]; RAC3 (BioGRID) [PMID 31871319]; RAD21 (BioGRID) [PMID 22145905]; RALY (IntAct/BioGRID) [PMID 30021884]; RET (BioGRID) [PMID 32062451]; RHOA (BioGRID) [PMID 31871319]; RHOB (BioGRID) [PMID 31871319, 34079125]; RHOD (BioGRID) [PMID 31871319]; RHOF (BioGRID) [PMID 31871319]; RHOG (BioGRID) [PMID 31871319]; RHOH (BioGRID) [PMID 31871319]; RHOJ (BioGRID) [PMID 31871319]; RHOQ (BioGRID) [PMID 31871319]; RHOU (BioGRID) [PMID 31871319]; RND3 (BioGRID) [PMID 31871319]; ROR2 (IntAct/BioGRID) [PMID 35384245]; SCLT1 (IntAct/BioGRID) [PMID 26638075]; SFN (IntAct) [PMID 36931259]; SH3KBP1 (BioGRID) [PMID 19531213]; SNRPD3 (BioGRID) [PMID 22863883]; STX4 (BioGRID) [PMID 34079125]; STX6 (BioGRID) [PMID 34079125]; STX7 (BioGRID) [PMID 34079125]; TMEM17 (IntAct/BioGRID) [PMID 26638075].
PHACTR4 interacts with TOMM40 (IntAct/BioGRID) [PMID 26496610]; TRIM25 (BioGRID) [PMID 29117863]; UBC (IntAct) [PMID 26496610]; UBE2I (IntAct/BioGRID) [PMID 26496610]; VASP (BioGRID) [PMID 34079125]; VIRMA (BioGRID) [PMID 29507755]; YWHAB (IntAct/BioGRID) [PMID 28514442, 33961781, 36931259]; YWHAE (IntAct/BioGRID) [PMID 31980649, 35271311]; YWHAG (IntAct/BioGRID) [PMID 28514442, 33961781, 36931259]; YWHAH (IntAct/BioGRID) [PMID 28514442, 33961781, 36931259]; YWHAQ (IntAct/BioGRID) [PMID 28514442, 33961781, 36931259]; YWHAZ (IntAct/BioGRID) [PMID 28514442, 33961781, 36931259]; ZFPL1 (BioGRID) [PMID 34079125]; ZRANB1 (BioGRID) [PMID 35944360].